# PAK6 (p21 (RAC1) activated kinase 6)

Organism: Homo sapiens
Source: KEA3, PhosphoNetworks.rawKSI library
Content: substrates found on protein microarrays (PhosphoNetworks)

Substrates (124):
ABI2, ACAP2, ANKS1A, ARAP1, ARID3B, ASAP3, ASCC1, ASPSCR1, ATF6, BFAR, C19orf25, CAT, CBL, CBX1, CC2D1A, CCDC25, CCDC97, CHST4, CKM, CRIP2, CSDE1, CSRP3, CSTF2T, CTTN, DDX39A,
EIF4B, EIF4H, ERCC6L, ETF1, EXOSC1, EXOSC8, GLRX2, GPBP1L1, HCLS1, HIRIP3, HNRNPUL1, IL17B, IRF3, IRF6, KCNIP2, KHDC4, KHDRBS2, LIG1, LINC00471, LRRFIP1, LZTFL1, MDM2, MDM4, MLX, MRPL10,
NAP1L1, NCBP2, NFATC4, NIPBL, NMRAL1, NOC2L, NRIP2, NUDCD3, NUDT21, NUP35, PAGE4, PAXBP1, PDCD2, PHAX, PIR, PITX1, PLK1, POLD4, POP7, PPIE, PPP1R13L, PRDX1, PRKAR1A, PSMA6, PSMC3,
PSPC1, RAD23B, RBM17, RBM46, RGCC, RHOXF2, RNASEH2C, RNH1, RPA2, RXRA, RXRG, SARS1, SART3, SMC3, SNUPN, SOX10, SPAG7, SRA1, SRRM3, SSBP3, SSBP4, SSX2, SYNJ2, TBC1D10B, TBC1D22A,
TBX20, TERF2IP, TFAP2C, TPI1, TRIM24, TRIM26, TRIP6, TRIR, UBE2A, UBE2V1, UPK3A, WDR45B, XPA, XRCC4, YY1, ZAP70, ZBTB4, ZC3H7A, ZHX1, ZMYM3, ZMYM5, ZSCAN20, ZSCAN26, ZYX
